PMC10011543-41419 2023 5707 MOESM4 ESM.xlsx-genes With Unique SNP-F5-Pneo-r CIC-2n H-R CIC
Homo sapiens, Enrichr library Rummagene transcription factors

Study: PMC10011543
Set type: gene sets mined from supplementary tables of open-access papers
Resource: https://rummagene.com/

Genes (332):
ABHD12B, ADAMTSL2, AIFM3, AIRE, ALDH7A1, ALS2CL, ALX4, ANKRD24, ANKRD33B, ANKRD53, ANO1, ARHGAP33, ARL6IP4, ATRNL1, BAIAP2L2, BCAR1, BEST3, BORA, BPIFB3, BTBD17, BUB1B-PAK6, CACNA1C, CAPG, CAPN15, CARD14,
CCDC57, CD7, CD81, CDAN1, CDH15, CDH4, CDK11A, CDK11B, CELA1, CEP250, CHID1, CHRD, CHRNB2, CHST13, CIAO3, CLCN1, CLCNKA, CLCNKB, CLEC18A, CLEC18B, CLEC18C, CLIC6, CNTN5, COL11A2, COL27A1,
COL4A1, COL5A1, COL5A3, COL6A1, CREB3L1, CRELD2, CSNK1E, CUX1, CUX2, CYP26C1, CYP46A1, DAZ1, DAZ2, DAZ3, DAZ4, DAZL, DCHS2, DDHD1, DDX11, DDX11L8, DDX12P, DECR2, DES, DGKQ, DMBX1,
DMRTA1, DNAH17, DPF1, DTYMK, EARS2, ECHDC3, EDAR, ELFN1, EMC8, EN2, EPDR1, F7, FADS3, FAM221A, FANK1, FBLIM1, FBN2, FCGBP, FCGR3A, FCGR3B, FES, FLT3LG, FOXA2, FOXD4, FOXD4L1,
FOXD4L3, FOXD4L4, FOXD4L5, FOXD4L6, FRG1, FRG2, FRG2B, FRG2C, FSCN1, GABBR2, GATA5, GDF7, GNA15, GNS, GP5, GRAMD1A, GRID2IP, GRM4, GRWD1, GUCY2D, GYS1, HACD1, HINT1, HLA-DRB1, HLA-DRB3,
HLA-DRB4, HLA-DRB5, HNRNPA1, HNRNPA1L2, HNRNPA1L3, HOXB8, IL17RA, IL33, IL6R, ILF3, INPP5D, INPPL1, INSIG2, INTS15, IPO8, IQANK1, IRS2, ITGA11, KCNJ12, KCNJ18, KHSRP, KIF26B, KIR2DL1, KIR2DL2, KIR2DL3,
KIR2DL4, KIR2DL5A, KIR2DL5B, KIR2DP1, KIR2DS1, KIR2DS2, KIR2DS3, KIR2DS4, KIR2DS5, KIR3DL1, KIR3DL2, KIR3DL3, KIR3DP1, KIR3DS1, KMT2D, KRTAP4-1, LAIR1, LAIR2, LAMC3, LAMP3, LASP1, LCMT1, LGR4, LIN7C, LMO4,
LRRC37A, LRRC37A2, LRRC37A3, LRRC37B, LRWD1, MADD, MAMSTR, MAN2A1, MAP3K6, MAPK13, MAPT, MCRS1, MEGF8, MICALL2, MLXIP, MMP27, MROH1, MROH5, MRPL23, MTHFR, MTRF1L, MUC19, MUC2, MUC20, MUC3A,
MUC3B, MUC4, MUC5B, MUC6, MVK, NDUFB4, NFAM1, NOTCH3, NOVA2, NPHP4, NPRL3, NUDT22, OBSL1, OR51B6, OSBPL2, OSBPL5, OTOF, OVCH2, P2RY1, PAK6, PAPPA2, PARP12, PAX8, PCNT, PCNX2,
PCYT1A, PDE3A, PFKL, PIM1, PITRM1, PKP1, PKP3, PLEC, PLEKHA6, PODNL1, POLR1D, POR, POU3F2, PRMT3, PRSS33, PRSS55, PSPH, PTGDS, PTPRJ, QRICH2, RAB11FIP3, RAD52, RANBP2, RAPGEF3, RAPSN,
RASA3, RCN1, REC8, RELT, RHBDF2, RHCE, RHD, RIMBP3, RIMBP3B, RIMBP3C, ROCK2, RPS11, RPS9, SACK1E, SCN2A, SCUBE2, SDSL, SGSH, SHANK1, SHISA8, SKOR2, SLC12A7, SLC16A2, SLC38A10, SLC39A4,
SLC4A3, SLC6A7, SMIM24, SNED1, SOHLH1, SORD, SPATA2L, SPATA6, SPIB, SPON2, SRCIN1, STOML1, STX8, SYN2, SYNE4, SYT8, TAFA1, TARBP1, TBC1D14, TBCD, TCF15, TDRD9, TK1, TLNRD1, TMC8,
TMEM184A, TMEM220, TMEM270, TMEM63B, TNRC18, TNXA, TNXB, TPTEP2-CSNK1E, TRIM17, TRIM54, TRIM7, TRPM2, TRPV6, TSPEAR, TTYH1, UBN1, UNC13D, UNC93A, UPK3B, UQCRFS1, UQCRFS1P1, USP42, VARS2, VAV2, VRK3,
VSIG10, WDR86, ZC3H3, ZC3H7B, ZFP28, ZMYM6, ZNF707
